Agranular insular area, ventral part
Mus musculus, Enrichr library Allen Brain Atlas

Set type: genes expressed above or below the brain average in a brain structure
Resource: http://www.brain-map.org/

Up-regulated or higher (301):
Abl1 Acbd6 Aco1 Actn4 Actr2 Adad1 Adam10 Adamts9 Adck1 Adgrl2 Aff3 Aga Ager Aggf1 Alg6 Alkbh8 Ambn Ankra2 Ankrd34a Ap3s1 Apom Arhgap19 Arhgap25 Armc8 Asah1
Asb7 Bnc1 Atoh8 Atxn7l3b B4galt6 Bag4 Bcat2 Bmp8a Bnip3 Bok Brd7 C10ORF90 C11ORF57 C11ORF97 C16ORF92 C19ORF60 C1ORF185 C4ORF26 C5ORF52 C6ORF203 Cask Ccdc83 Ccdc86 CCL21 Cdc25a
Cdh10 Cdrt4 Cdyl2 Cep250 Chac1 Chmp1a Chst3 Chsy3 Cldn9 Clspn Cnnm3 Cnot1 Col4a1 Cox19 Cpsf3 Crhr2 Crnkl1 Cth Cwc22 Cwc25 Cyb5b Ahrr D130043K22Rik Dab2ip Ddost
Dedd Dhx34 Diablo Disc1 Dkk2 Dnmbp Dok5 Dpm2 Dsg2 Dusp3 Dyrk1a Eefsec Egr4 Ei24 Eipr1 Emd Epn2 Erap1 Etnk2 Evi2b Exosc2 Fam120c Fat1 Fbxo42 Fcer2a
Fgl1 Fjx1 Fli1 Flrt1 Fras1 Gadd45b Gadl1 Gask1a Gbp5 Gmip Gnb4 Gng2 Gripap1 Grn Grpr Gtf2f2 Gtf2h3 Hgs Hint2 Hmgcr Hnrnpf Hspa1l Htr2a Igdcc3 Ikbkb
Il17a Il18r1 Ilkap Ino80 Islr2 Kcnv2 Kctd10 Kctd11 Kel Kif23 Kiss1 Klk5 Klk9 Krt23 Lamb3 Larp1 Leng9 Lgals12 Lime1 Lins1 LOC102723545 Lrriq1 Macrod2 Mef2b Mindy4
Mmp16 Mnx1 Mocs2 Mpdu1 Mrpl27 Mrpl44 Mrps5 Mms19 Msln Mst1 Myl4 Naa16 Naa25 Nagk Nanos2 Nav1 Ndst1 Ndst2 Ndufc2 Negr1 Nfia Npat Nt5c2 Nudcd3 Nudt1
Nvl Omg Oprk1 OR1S1 Otud6a Padi1 Paics Paox Pcdha9 Pcsk9 Pde6d Pde7b Pdgfa Pdia3 Pdia5 Pdlim1 Pex5 Pgbd1 Pkdrej Pkn1 Pkp1 Plaur Pld4 Plk4 Plod2
Pnrc1 Polr2k Pon3 Pou2f2 Ppfia3 Ppm1g Ppp1r35 Prkag2 Prkci Prph2 Prph Prr14 Prss12 Ptbp1 Ptpn1 Pxmp2 Pyy Rab7 Rab9 Rag1 Ralbp1 Rbm18 Rdh12 Recql4 Riok3 Riox2
Rnf130 Ropn1l Rufy4 Rxrg Samd4b Samd7 Sart1 Sbno1 Scn11a Sdk1 Sel1l Sema4f Setd5 Sh3gl3 Siglecg Six1 Dda1 SLC22A24 Slc25a44 Slc2a3 Slc35f5 Slc49a4 Slc4a10 Slc68a1 Slitrk5
Smyd3 Snx18 Spaca1 Spg11 Srpk3 Srr Ssbp3 St14 Stub1 Susd5 Synpo2l Tax1bp1 Tbrg1 Tcf3 Tex10 Tfpt Tgif2lx1 Thoc3 Thra Tmem120b Tmem39b Tmem64 Tmem9 Tnnc1 Tnr
Trappc2l Trappc6b Trim14 Tyrobp Ubl5 Urgcp Usp10 Utp25 Utp4 Vkorc1l1 Vps37a Vps4a Vps52 Vps53 Vps8 Wdr4 Wdr74 Xrcc6 Yap1 Zfp366 Zfp410 Zfp637 Zfp647 Zmat5 Zmynd15

Down-regulated or lower (300):
Cfd Hormad1 Pbxip1 Gdf11 Tsc22d3 Nrip2 Dydc1 Creb3l1 Slc38a4 Itga3 Tespa1 Mc3r Atp13a4 Gast Lgsn Cars1 Arhgap12 Cdkn3 Gpsm3 Il17rb Masp2 Vwce Marco Mfsd6l Sp1
Mmel1 Or1m1 Alpk3 Kdm2b Manba Abcc8 Tafa4 Phf20 Slc11a2 Kctd8 Pde6b Daam2 Prrx2 Fbxl13 Tex11 Sytl3 Pnpla3 Rpgr Gulp1 Icmt Ddx55 Hmga1 Parp2 Gpn3 Gpha2
Or52b4 Oip5 Nsun4 Pmp22 Ftcd Itga2 Spink8 Chrm5 Or6s1 C20ORF195 Or1j1 Amy2b Camp Mtm1 Pla2g7 Igf2 Mmp7 Slc4a2 Rcbtb2 Cp Lrig1 Slc39a12 Pgghg Zfp30 Nlrp3
Tanc1 Mapk15 Gsn TAS2R16 Chrna3 Tbc1d16 Rinl Micall2 Pbld1 Atp11c ZNF726 Arrdc1 Gnrhr Agbl1 Phldb2 Pkd2l1 Them4 Adipor2 Tmem45b Matcap1 Scn7a Tmem106c Caprin2 Pla2g12a Msto1
Glp1r Tmem176a Tmprss11f Mxra8 Dnajb7 Cdk5 Frrs1 Hspg2 Sox13 Apcs Nrf1 Or52l1 Myl9 Zfp182 Lrp2 Gjb6 Tmem225 Cldnd2 Fchsd2 Cubn Ttk Rgs3 Atp5pf Cat Rab11a
Ttc38 Atad5 Armcx3 Clic6 Htr2b Shd Ccdc61 Prpsap2 Stard9 Mkrn2 Kcnj16 Tie1 Usp40 Fam174a Zxdc Tssk4 C1ql2 Sntb1 Or4n5 Klhl1 Ttc4 Fan1 Trmu Tob2 Prkca
Upk3b Gmps P2rx5 Kif18b Steap2 Spopl Lrat Ccnd3 Wnt6 Serpinf1 Lamp2 Padi2 Tmx1 Lrrc34 Mmp15 Iqsec1 Get1 LOC102723903 Dna2 Trim28 Ptgds Atp7b Rarres2 Sowahb Ldlr
Gpc5 C1ORF228 Chpt1 P2rx6 Slc15a5 Slc25a34 Crebzf Mki67 Prkra Nhlrc3 Trim56 Adad2 Nubpl Vwa5a Ikzf2 Stk33 Lhx5 C16ORF54 Unc13c Cdc50b Ttyh2 Txnrd1 Pde1c Tmem41a Pm20d2
Rcan3 Lgals3bp Eif1b C5ORF46 Ccdc120 Ocm Sult6b1 S100a16 Aldh9a1 Slc26a5 Taok2 Gcsh Cecr2 Cdc45 Sun3 Snx22 Sgpp2 Tpcn2 Cmtm5 Naga Orai1 Mfsd2a UTP14C KIAA0040 Serpind1
Mogat1 Cldn19 Krtdap SERPINB1 Acadl Trmt2b Odad1 Dlk1 Glud1 Anxa4 C11ORF70 Pcdhb1 Pou2af3 Hopx Slc2a4 Zcrb1 Crygn Agtrap Srebf1 Vcl Rnf152 Ano2 Vsig10 Prss42 Heatr6
Adgrf4 Or51s1 Pappa Ell3 Rpl3l Parva Abat Hemgn Cldn4 Lcp2 Lax1 Arhgef10 Slc13a3 Pdlim2 Ahcyl2 Actr5 Ssbp1 Zfp423 Tspan8 C19ORF38 Pld5 Wnt2b Or13j1 Fam124b Kcnh8
B3gnt5 Rft1 ZNF566 Ndufc1 LOC100129924 Gnb3 Wdr31 Or10v1 Osbpl7 Crebl2 C1ORF52 Pafah1b3 Epyc Pank2 Rassf4 Kcnh2 Tektl1 Prr18 Slc25a39 Kirrel2 Nxnl2 Mettl21a Tpra1 Ccl25 Cdhr4
